primary shoot apical meristem specification (GO:0010072)
Arabidopsis thaliana, miEAA, GO Annotations indirect mature

microRNAs (2):
- ath-miR164b-5p
- ath-miR164a
